# disaccharide binding

Organism: Homo sapiens
Source: Gene Ontology annotations
Aspect: molecular function
Evidence codes: IBA biological aspect of ancestor; IMP mutant phenotype

Binding to a disaccharide. Disaccharides are sugars composed of two monosaccharide units.

Genes annotated directly (2):
- LGALS3 (galectin 3): enables, IBA
- LGALS9 (galectin 9): enables, IMP PMID:16116184

Further genes annotated to more specific terms (3):
- LGALS1 (galectin 1)
- LGALS12 (galectin 12)
- LGALS16 (galectin 16)

Identifier: GO:0048030
Parent terms: is a oligosaccharide binding
Child terms with annotated genes: lactose binding (3)
